GO term: regulation of cellular response to testosterone stimulus
Species: Xenopus laevis
Database: Gene Ontology annotations
Description: Any process that modulates the frequency, rate or extent of cellular response to testosterone stimulus.
Identifier: GO:2000654
Parent terms: is a regulation of response to stimulus; is a regulation of cellular process
Regulates: regulates cellular response to testosterone stimulus
Aspect: biological process
Evidence codes: ISS sequence or structural similarity

Genes annotated directly (2):
- slc39a9.L (solute carrier family 39 member 9 L homeolog): acts upstream of or within, ISS
- slc39a9.S (solute carrier family 39 member 9 S homeolog): acts upstream of or within, ISS
